Organism: Gallus gallus
Source: Gene Ontology annotations
Aspect: biological process
Evidence codes: IBA biological aspect of ancestor; IEA electronic annotation

Genes annotated directly (3):
- FGA (fibrinogen alpha chain): involved in, IBA
- FGB (fibrinogen beta chain): involved in, IBA; IEA
- FGL1B (fibrinogen like 1B): involved in, IBA

Genes annotated directly: involved in, IEA (4):
BMP7, FGG, LCK, SKAP1

GO term: positive regulation of heterotypic cell-cell adhesion
Any process that activates or increases the frequency, rate, or extent of heterotypic cell-cell adhesion.
Identifier: GO:0034116
Parent terms: is a positive regulation of cell-cell adhesion; is a regulation of heterotypic cell-cell adhesion
Regulates: positively regulates heterotypic cell-cell adhesion
